Organism: Aspergillus nidulans FGSC A4
Source: Gene Ontology annotations
Aspect: biological process
Evidence codes: IEA electronic annotation

Genes annotated directly (2):
- ANIA_02002 (protein farnesyltransferase ram1): involved in, IEA
- ANIA_01981 (Rab geranylgeranyltransferase BET4): involved in, IEA

GO term: prenylation
The covalent attachment of a prenyl group to a molecule; geranyl, farnesyl, or geranylgeranyl groups may be added.
Identifier: GO:0097354
Parent terms: is a metabolic process
